GMNN
Homo sapiens, miEAA, NPInter mature

microRNAs (40):
hsa-miR-10b-3p hsa-miR-1182 hsa-miR-1252-5p hsa-miR-1256 hsa-miR-126-3p hsa-miR-1283 hsa-miR-1296-5p hsa-miR-132-3p hsa-miR-1321 hsa-miR-145-3p hsa-miR-155-3p hsa-miR-16-1-3p hsa-miR-16-2-3p hsa-miR-187-3p hsa-miR-195-3p hsa-miR-212-3p hsa-miR-218-1-3p hsa-miR-3133 hsa-miR-3180-3p hsa-miR-324-3p hsa-miR-33a-3p hsa-miR-33b-3p hsa-miR-34a-3p hsa-miR-34b-3p hsa-miR-34c-3p
hsa-miR-421 hsa-miR-4281 hsa-miR-449a hsa-miR-449b-3p hsa-miR-449c-3p hsa-miR-513a-3p hsa-miR-520a-3p hsa-miR-520d-3p hsa-miR-524-3p hsa-miR-525-3p hsa-miR-545-3p hsa-miR-569 hsa-miR-571 hsa-miR-586 hsa-miR-615-3p
